collagen type I trimer
Macaca mulatta, Gene Ontology annotations

A collagen trimer containing alpha(I) chains. The most common form of type I collagen is a heterotrimer containing two alpha1(I) chains and one alpha2(I) chain; homotrimers containing three alpha1(I) chains are also found. Type I collagen triple helices associate to form banded fibrils.

Identifier: GO:0005584
Parent terms: is a fibrillar collagen trimer
Aspect: cellular component
Evidence codes: IBA biological aspect of ancestor; IEA electronic annotation

Genes annotated directly (2):
- COL1A2 (collagen type I alpha 2 chain): part of, IBA; IEA
- COL1A1 (collagen type I alpha 1 chain): part of, IBA; IEA
